Organism: Homo sapiens
Source: TransmiR v3, ChIP-seq

Level 1: binding at a predicted promoter (13):
- hsa-mir-10396a
- hsa-mir-12136
- hsa-mir-22
- hsa-mir-26b
- hsa-mir-3648-2
- hsa-mir-3912
- hsa-mir-4477a
- hsa-mir-4530
- hsa-mir-551a
- hsa-mir-661
- hsa-mir-6883
- hsa-mir-7112
- hsa-mir-8089

Level 2: binding at a promoter supported by high-throughput data (11):
- hsa-let-7a-1
- hsa-let-7d
- hsa-let-7f-1
- hsa-mir-1322
- hsa-mir-3163
- hsa-mir-3680-1
- hsa-mir-4485
- hsa-mir-4685
- hsa-mir-550a-1
- hsa-mir-591
- hsa-mir-6124

Transcription factor: CRY1 (cryptochrome circadian regulator 1)
